Gene list: TG(15:0/24:1(15Z)/o-18:0)
Species: Homo sapiens
Database: Harmonizome dataset HMDB Metabolites of Enzymes
Link: http://www.hmdb.ca/metabolites/HMDB43394
Set type: metabolite
Association: protein-metabolite associations by manual literature curation
Measurement: association by literature curation

Genes (34):
- APOA1 (apolipoprotein A1)
- APOA4 (apolipoprotein A4)
- APOA5 (apolipoprotein A5)
- APOB (apolipoprotein B)
- APOC3 (apolipoprotein C3)
- APOE (apolipoprotein E)
- CD36 (CD36 molecule (CD36 blood group))
- CEL (carboxyl ester lipase)
- CES1 (carboxylesterase 1)
- CETP (cholesteryl ester transfer protein)
- CPT1A (carnitine palmitoyltransferase 1A)
- CPT1B (carnitine palmitoyltransferase 1B)
- CPT2 (carnitine palmitoyltransferase 2)
- DGAT1 (diacylglycerol O-acyltransferase 1)
- DGAT2 (diacylglycerol O-acyltransferase 2)
- LIPA (lipase A, lysosomal acid type)
- LIPC (lipase C, hepatic type)
- LIPE (lipase E, hormone sensitive type)
- LIPF (lipase F, gastric type)
- LIPG (lipase G, endothelial type)
- LPL (lipoprotein lipase)
- MGLL (monoglyceride lipase)
- MOGAT1 (monoacylglycerol O-acyltransferase 1)
- MOGAT2 (monoacylglycerol O-acyltransferase 2)
- MOGAT3 (monoacylglycerol O-acyltransferase 3)
- MTTP (microsomal triglyceride transfer protein)
- P4HB (prolyl 4-hydroxylase subunit beta)
- PLB1 (phospholipase B1)
- PNLIP (pancreatic lipase)
- PNLIPRP1 (pancreatic lipase related protein 1)
- PNLIPRP2 (pancreatic lipase related protein 2 (gene/pseudogene))
- PNPLA3 (patatin like domain 3, 1-acylglycerol-3-phosphate O-acyltransferase)
- PNPLA4 (patatin like domain 4, phospholipase and triacylglycerol lipase)
- SLC27A1 (solute carrier family 27 member 1)
